# ZNF430 (zinc finger protein 430)

Organism: Homo sapiens
Source: ChEA3 tissue library, circulatory
Content: genes co-expressed with the factor in samples of this tissue

Co-expressed genes (300):
ZNF571, HYCC2, TMEM213, ZNF793, ZNF253, ZC3H12D, RHD, VAV1, MPP7, HERC2P8, ZNF652, CEP83, HERC2P5, AP4S1, NFAM1, CD226, SLC9A4, ZNF101, FAM221A, LINS1, ZNF345, SAG, HSH2D, ZNF556, CFAP74,
PTPN2, ZKSCAN3, AUTS2, DZANK1, HDIP1, RP5-1000K24.2, BBIP1, TCF23, SLFN12L, SPIB, QTMAN, ATF7IP2, NEK5, ZNF383, OPRD1, ZNF721, CTC-281F24.3, KLHL28, PLEKHD1, C5AR2, CFAP97D1, SPN, ANKDD1A, FLVCR1, ZNF766,
ITK, CNOT4, ZNF43, ZNF483, FAM227A, PAPOLG, ZNF665, NANOG, ZNF554, AVIL, LILRA2, PLA2G2C, RNF125, SEC14L5, GRAMD4P3, SLC14A2, MCF2L2, SPATA1, BRWD3, RP11-153I24.5, GLCCI1, KIR3DX1, PCDHB16, RP11-229P13.2, RP11-586D19.1,
SASH3, PRDM7, TENT5C, C2orf92, TSPAN10, GPATCH2, CYP4F8, C12orf76, KIN, BARX2, RP11-44D5.1, BIN2, LRG1, RFFL, STAG3L3, MS4A6A, ITGB2, FAM227B, CCDC144CP, GNRHR2, PPP2R5C, FBXO48, A2ML1, SLC27A5, MIER1,
CLEC2D, CLNK, NRDE2, EVI2A, METTL21A, PRSS27, ZNF33A, SGK3, IYD, CFAP92, KIF6, GREB1, HLA-DQA1, SPMIP5, SIDT1, INO80D, GSAP, SCIN, MYCBPAP, SYCP3, INAVA, CHRNA7, AS3MT, FGD2, IKZF5,
DMAC2L, RPS6KA5, ZNF774, LAX1, MRPS17P1, HLA-DQB1, SIGLEC8, DISP2, ZNF713, ZNF674, RSBN1, ZNF675, AC008914.1, P2RX7, HCAR1, CDH7, IQGAP2, LCOR, FPR1, CATSPERG, ZNF527, SMIM31, C4orf36, RASSF6, SRGAP3,
CCNT2, ZNF431, TNFRSF9, MLANA, ZNF891, SYCP2, NPFFR1, PARP8, ABHD13, PLG, C2, ZFP82, ZBTB10, NCF1, ACSL6, FCAR, CATSPER2, SNX29P2, CCNL1, SYK, PLXDC1, WDR17, CHN2, RO60, ZNF829,
NECTIN4-AS1, GCSAML, NMUR1, CD6, MGAT4C, RASSF5, LEPROTL1, KCTD19, TMEM236, RFX3, SFXN2, PAG1, SPIRE2, PTBP2, ATCAY, AKNA, TMEM266, PACRGL, JAML, ZNF850, ZNF396, SH2D3A, ZNF506, CEP85L, ALOX5,
UPB1, CACNA1A, RNF138, GYG2P1, TAS2R4, TTC33, RP1-76C18.1, GPR82, PDE6A, GPR65, HYPK, ZNF566, CASP8, SATB1, TRIM52, CHORDC1, ZNF382, RP11-111M22.2, NCKAP1L, SLA, SLC35E3, SPINK9, KLRC1, STK4, ZNF85,
GABPB2, PGBD4, AC009967.3, ZNF518A, SLC24A4, FRRS1L, MS4A2, SLC71A3P, UBE2D3, TMEM170A, EMC3-AS1, ZNF493, FAM153CP, GPLD1, TTC16, ZNF254, PTAFR, ERO1B, PIAS2, CLEC7A, ERN2, RRN3P1, SNTN, RP11-217O12.1, AC009060.1,
SLC25A53, SRARP, ZNF660, SSTR2, METTL4, CD96, MTO1, VCPIP1, FUT2, MTND4P7, ALG13, RNF180, WDR31, ARIH1, FBXO27, MED28, ACBD7, DCUN1D1, PTPRC, RCAN3, ADGRF1, ZNF273, GNG4, MAGEA10, GLB1L3,
ARID4A, FAM161A, TNRC6B, FBXO11, KCNA7, CYTH4, IL12RB1, LRRC74B, TBC1D15, RP11-1110J8.1, NIBAN3, BCL11B, LAIR1, TSC22D2, TRIM73, RASGEF1B, TTC39B, PLXNC1, ABCA5, ANAPC16, IL10RA, SACK1F, TSLIG2, APOBEC3G, TNFSF14
